NPS-1392
Homo sapiens, Probes & Drugs

Targets (7):
- GRIN1 (glutamate ionotropic receptor NMDA type subunit 1): biochemical pActivity 6.96
- GRIN2A (glutamate ionotropic receptor NMDA type subunit 2A): biochemical pActivity 6.96
- GRIN2B (glutamate ionotropic receptor NMDA type subunit 2B): biochemical pActivity 6.96
- GRIN2C (glutamate ionotropic receptor NMDA type subunit 2C): biochemical pActivity 6.96
- GRIN2D (glutamate ionotropic receptor NMDA type subunit 2D): biochemical pActivity 6.96
- GRIN3A (glutamate ionotropic receptor NMDA type subunit 3A): biochemical pActivity 6.96
- GRIN3B (glutamate ionotropic receptor NMDA type subunit 3B): biochemical pActivity 6.96
